actin filament polymerization (GO:0030041)
Drosophila melanogaster, FlyEnrichr library GO Biological Process GeneRIF Predicted zscore

Set type: genes predicted for the term from their co-expression with genes already linked to it

Genes (36):
Rab11, emb, Akap200, loco, sax, Ge-1, AGO2, Pak3, kuz, Eb1, Cdc42, Sec6, MAPk-Ak2, sti, Iswi, mst, spi, ncd, aop, Dark, CycY, vimar, Pngl, dos, Rab35,
drk, Vang, Src42A, pav, SMC1, Cul4, Arf1, Klp61F, koi, pds5, scra
